Organism: Homo sapiens
Source: miEAA, miRPathDB GO Biological process mature

microRNAs (10):
- hsa-let-7c-3p
- hsa-miR-101-3p
- hsa-miR-143-3p
- hsa-miR-218-5p
- hsa-miR-29b-3p
- hsa-miR-34c-5p
- hsa-miR-451a
- hsa-miR-574-3p
- hsa-miR-708-5p
- hsa-miR-9-5p

microRNA set: face development
